# GABPA HL60 HG19

Organism: Homo sapiens
Source: ChEA3, ENCODE ChIP-seq library
Content: genes bound by the factor in one ENCODE ChIP-seq experiment

Putative targets (2510):
TRDMT1, RNF167, MFAP3, DR1, ZRANB2, GTF2H3, NUBP2, UTP11, SSR3, SLC25A20, HARS2, SUMO1P1, ZNF266, PAFAH2, ATP6V1A, DBNL, SCAF1, FAM114A2, MARCHF6, TXNDC9, ANPEP, CYRIB, AHCYL2, TMEM216, MAGED1,
GOLGA3, TTC13, CIAO1, ZDHHC7, SEC24A, SNX1, NDOR1, MIR4453HG, MAPKAP1, SPCS1, CDKL3, BRWD3, ZNF2, MTF1, PIGM, SLC35E3, EDC4, APBA3, ATF4, AKT2, TARS2, MYL6B, DPM1, PHF5A, LAMTOR3,
RECQL, MAEA, CDK5RAP2, EARS2, ZNF274, THEM4, ZNF770, RALGAPB, FBXO28, GTPBP8, RPA2, DMTF1, CCT6B, ARFIP1, TPX2, OXNAD1, NSUN4, MPHOSPH10, MED17, SLC39A3, ZNF490, VIRMA, TTC1, RPS20, TSPAN31,
PPP2R5E, RACK1, ARMC7, PKIB, PCED1A, CSTF2, NDE1, PSMB3, PNISR, SH2B1, BABAM1, USP33, SNRPD2, GFM2, LPXN, ADAT2, ZNF17, GIT2, NKAP, IMMT, SRCAP, B3GAT3, KIF27, GAPVD1, BRD9,
XRN2, CNTROB, HLCS, MEIG1, SMUG1, MAF1, ZNF16, UFC1, LUZP6, TSNAX, STRAP, CAPZB, FIS1, RPS11, TIMM10, ZNF623, CHMP5, GNAI3, LUC7L, WDR48, HSPD1, SYNJ2BP, LRWD1, ZKSCAN5, DROSHA,
PRKAB1, ZNF333, PRPF38A, PIK3C3, MED18, EDEM3, FEN1, STARD3, TSEN15, VPS4B, POLM, SRSF5, SAMD4B, NEDD8, NR1H2, ZNF224, CHCHD2, HMGN4, SDF2, ZNF580, PAAF1, BUB3, EIF3L, ROMO1, BBS1,
TNRC6A, SLX9, ARPC5L, SCLY, RFNG, TOE1, SLC35A1, PEX13, ZNF223, ELMOD2, ZFC3H1, EIF3H, ATP5ME, TMEM41A, GLT8D1, SPG11, HELQ, GRPEL2, TNKS, MARK3, SRP72, MARS1, MPDU1, MRPS18A, DUT,
RER1, AFG2A, SAR1B, ZNF568, MBD5, IPO7, KAT6B, SNRNP35, ZFP62, ZNF597, RPL18, PEX6, RPS7, IK, NDUFS1, POLA1, MIR3928, PLD3, LATS1, ZNF776, ATG5, HUS1, ATP5F1C, MRPL51, PRORP,
LRRFIP2, PEX12, TUT7, ALG3, UQCC1, CDK7, ARPP19, PSMC1, VPS37C, OPA1, DNM2, AP4B1, ATAD1, RBAK, SHARPIN, DPAGT1, ZNF200, DCAKD, USP30, PARP11, PSMD13, TMEM87A, AP5Z1, TBC1D13, NCLN,
SHC1, NPRL2, TIMM13, UBA2, TIGD6, SYAP1, TOR1AIP1, PPIB, USP5, CIAO2A, HMGXB3, CLINT1, GPS2, XAB2, DNAJB6, TOMM5, FRS2, GCC2, SLC25A6, NUP160, CPPED1, PRPF19, COQ3, PDZD11, ZNF579,
CEP44, MED20, TM9SF3, FEM1B, SETDB1, ZNF605, ANKEF1, SLC25A14, ZNF773, UFD1, RTTN, LRRC49, TLN1, KIF22, COQ4, LRRC8A, ZNF670-ZNF695, NDUFB5, IQGAP3, LRRC58, SLC25A53, BRD8, UBXN8, DHX38, GRWD1,
HMBOX1, TBC1D15, FAM156A, PAPSS1, TTLL1, ALKBH1, URB1, CCDC47, VPS39, MTMR4, MRPL43, GCC1, BUD31, TUBGCP6, MTOR, NCBP1, MTMR1, PPP2R3C, MUS81, DMWD, PRMT6, CLTA, KRR1, LZTFL1, CAP1,
SLC39A9, RB1, SLC25A38, RSPRY1, RRN3, INTS1, OXSR1, PIP4K2B, CACYBP, RNU12, ZC3HC1, DCAF11, PMS2P3, NCSTN, CCNC, JRK, RAB7A, ZNF502, TMEM138, FBXL12, RINT1, COX7C, ZSCAN32, POLR2K, PSMG3,
HDAC8, SPIDR, NDUFAF1, GALK2, SLFN13, NARS1, ZBTB34, VMA21, ENTR1, SDHAF2, PHB2, NUDT21, PALB2, COMMD3, AMD1, UQCRQ, PRKAG1, PEF1, ZNF101, CBLB, IMPACT, LUC7L2, EME2, ERH, NOL12,
MED6, MOSPD1, TMBIM6, ZBTB11, NDUFA12, STAT2, ZNF671, ARL16, TIPRL, GMFG, LNP1, ATAD3B, INO80B-WBP1, SCAMP3, CPSF1, SENP1, TES, CAGE1, SLC30A7, P4HB, MYH9, PARS2, UGDH, PPIL1, SLC33A1,
NUP214, ZNF391, CD2BP2, PDCD2, TRAPPC2, QPCTL, BAK1, RNF123, TTC17, EFCAB6, RAC2, STK36, PCYT1A, EXOC1, FAM168A, TMEM203, FAM120AOS, NKIRAS2, MTIF2, MLKL, COX5B, WDR25, DDX56, BAG1, RAB11B,
HIGD2B, APPL2, GPR155, RPS5, RFXANK, WARS1, ZNF317, POLR3D, CYTH2, LINC00265, PSMD11, UBR4, RPN2, FBXO45, PLEKHM3, INTS9, ANKHD1, TMEM209, NBR1, ARFGAP1, FRA10AC1, KLHL6, PARL, RPS6KC1, ZWILCH,
RPL34, PLPBP, MARF1, NUDT5, MED7, IGBP1, GSPT2, RAB12, GARRE1, CLNS1A, ZNF880, NEK9, RANGAP1, CDCA5, POLDIP2, STK10, DHX33, TMEM223, HCG18, MRPS23, HIGD2A, SDR39U1, ZNF460, ST13, TRAIP,
IGF2BP1, DHPS, SYNRG, CCDC51, PAXBP1-AS1, KLHL20, PIGW, STAT1, MRPL48, NIF3L1, SLC22A15, TRIM11, COPS7A, GNL3L, ABCD4, RAB5C, AAK1, OSBP, PPIL2, ASF1B, UBXN6, CPEB4, CFL1P1, TMEM33, SUPT4H1,
GTSF1, SRSF4, MAPK1IP1L, UNC50, DDX27, U2AF2, ZNF528, ZNF133, PSME3, TRIP13, YKT6, AQR, E2F4, ZSCAN25, HSPE1-MOB4, RRS1, ATP6V1E1, SLC25A46, NDUFA1, TIGD7, LIN37, SNHG20, EIF2S3, KCTD5, OSBPL11,
ZNF155, NTAN1, SCYL3, ZNF140, FAM8A1, MANBAL, RSPH3, ZNF740, NECAP1, UTP14A, FAM91A1, ZNF134, VMA12, FBXO36, ATG13, SUPT7L, ALG13, LIG4, SLIRP, MAPDA, IFI27L1, DLST, SLC39A13, ADRM1, TRMT10A,
TMED8, KIF9, NFXL1, INSIG2, TMX3, COG8, NFX1, ADO, RPL36AL, SRFBP1, HSP90B1, TMEM101, ZNF256, TOPORS, MDM4, FANCI, RFC2, EFCAB7, MRPL54, HSCB, VTI1A, GABPB1, DNAJC7, ATF6, NDUFC2-KCTD14,
PDE6D, RPS27, METTL25B, ISY1, TRAPPC12, MYCBP, LINC00235, WDPCP, POC1B-GALNT4, PTPN11, WDR37, WDR90, MRPL44, FBXL18, KTI12, ACBD5, TERC, SURF6, MRPL24, INTS11, USP19, PEX11A, MIR1914, TRAPPC2B, PHRF1,
MIR4727, MTG1, STX18-AS1, NAXD, CYB561D2, TSTD1, TRMT1L, FBH1, STX16, EIF1, PGGT1B, CIAO2B, SLC35A2, POLG2, BECN1, WASF1, ZNF585B, ADAT1, ZNF875, TMEM234, CCDC142, DCUN1D5, MIR1181, MSANTD4, SLC30A6,
BTF3, IFT56, IPPK, TSLIG3B, NUDT22, ORMDL2, TBCE, DAZAP2, ANKHD1-EIF4EBP3, TBCCD1, SLFN5, GYS1, MRPL33, GABPA, DDA1, ZNF805, COA4, STX5, ACBD6, GHITM, MINPP1, SFSWAP, LAMTOR2, ALKBH4, DSTYK,
ISY1-RAB43, WDR24, ZNF396, BCL2L13, TOMM6, MORC3, RAB24, ZNF84, PSMC3IP, BANF1, PSMG3-AS1, DDX19A, SVIP, GOSR1, GSPT1, MIF4GD, MTHFR, DYNLRB2, AKAP17A, WDR5B, ZKSCAN4, MYL12B, SNRPE, GEMIN7, GEN1,
NAA60, ZNF394, RPS14, EXOC3, RPL31, ZNF800, MS4A7, RAB11A, MED31, DNAL4, ZNF581, BET1L, MPV17, UBA6, PGS1, TNFAIP1, ZNF425, SERBP1, LTV1, MIR4707, UGGT2, CCDC150, TIMMDC1, ORC3, CCNK,
CEBPZ, PAN2, TYW5, SYMPK, EXO1, TMED10, BBS10, PSMA6, UBFD1, ZNF251, ZNF774, IDH3A, B9D1, ZNF235, SASS6, USE1, AHSA1, ATPSCKMT, CHMP1A, MRPS21, TYW2, INTS3, CFAP57, COX8A, GOLPH3,
OSGEPL1, FKBP1A, SETD6, SNRPC, RPL41, KYAT1, LSG1, ZNF184, EBNA1BP2, FAM76B, CDC123, GTF2F1, SNIP1, GATAD1, EPN1, USP20, CARF, RPF1, NSUN5, TMEM102, MTHFD2L, ITGB3BP, MED19, MORN2, NOL7,
MIR3124, PHAX, LCMT2, ZNF138, COG3, WDR26, EIF4A1, STX16-NPEPL1, UGGT1, COG1, ATXN10, DIP2B, SRP54, PTAR1, CCZ1, MCEE, MRPS22, DPP9, RRP15, OGFOD1, RNF113A, RFC4, MINDY3, FKBP1A-SDCBP2, KBTBD8,
MTAP, CCDC39, ZNF721, COX16, GPS1, BBS4, SKIC8, ZNF284, HERC4, PPIH, ZNF35, GABPB2, POLR2H, NUDC, ASB1, RNMT, TMEM50A, NUDT6, SEC31A, TXNL4B, TSC2, TSTD2, EFTUD2, PUF60, ZNF830,
YIPF2, RPL3, PSMD8, COPA, RRAS, NKAPP1, SLC35H1, DDX21, MOCS3, EME1, RWDD4, BCDIN3D, COASY, CNPPD1, RPRD1B, ASB8, NDUFB7, TIMM8B, TPRG1L, AFG2B, EIF3M, ZNF211, TMEM208, ATP13A1, NDFIP2,
ARL5B, CYP4V2, KIAA0319L, KIAA1958, HRAS, ZNF416, RAB40C, ACBD3, TTC9C, WDR55, MVB12A, NCBP2, EDC3, ANKRD40, ACP2, EMC4, EIF2D, CSAD, ZNF696, PAFAH1B2, UBAC2, DCAF16, EYA3, ZNF497, PPIG,
SEC23B, RSRC2, ZNF165, COQ10B, MMAA, MRPL10, WDR12, ATG4A, PDSS1, USPL1, GEMIN8, SDHAF1, DCTN3, CDC16, CCDC121, PRELID1, PPME1, YWHAB, KIF4A, TMEM59, ZNF814, KIN, GABPB1-IT1, PIGT, NABP2,
AP2A1, SPOPL, MELK, SMG5, CWC27, SRSF2, CES2, KLHL28, ZNF791, SEC11A, SLC30A9, TMEM9B, CSNK2A1, MAP2K5, APH1A, SCNM1, LLPH, CCDC22, EIF3G, MCM8, UBR1, ZNF234, EIF3D, NOP16, PRSS30P,
PSMD4, RPL21P28, ADPRS, TRMT10C, RPS3, ZNF517, DCLRE1B, RARS1, PTX4, RFX3, SHOC2, RPL28, ATXN7L3B, WDR3, ZNF780B, PDCD11, ZNF79, C2CD3, BLOC1S5-TXNDC5, MCM3, NHLRC3, FCF1, STX18, TRAPPC11, MTRF1L,
ARV1, LRRC41, POLQ, BORCS8, LSM3, IDH3B, FKBP3, COPS4, TMEM41B, NUDT1, FRG1, PRPF38B, INO80C, ZKSCAN1, ZSCAN23, SCRN3, NEDD1, IRF7, PPP1R15B, ZNF410, TBC1D8, UTP3, DXO, RRP12, RPL27A,
PIGF, GPATCH2, TNPO3, SACK1H, SNRPA1, ARHGAP1, ZNF511, CENPP, LRRC47, PTK2B, ZNF26, USP16, GABARAPL2, SLC52A2, PPP1R35, PPIL4, ATG12, DUSP6, PEX16, ZNF221, ZNF195, MBTPS2, EIF3K, PAIP2, PDE12,
SETD3, MAPK8IP3, PCBP1, ZNF646, NFS1, RPL4, UBA6-DT, NELFB, MLEC, PEX3, SEC24C, HNRNPC, TFPT, SLC35A3, AKTIP, SLC25A32, STK16, DPY19L3, TMUB2, ZBTB26, CBLL1, ZBTB49, PMM2, ZNF132, NTHL1,
CSTF3, WDR35, POC5, CTSO, CLCN6, ENO1-AS1, SGTA, EXOC2, TMEM198B, NDUFA13, TMED7-TICAM2, OGT, FBXL14, ASCC2, IFT74, PTGR3, NDUFC2, TCOF1, SYNJ2BP-COX16, TBC1D22A, GTF2A2, RAB2B, AP1B1, MIR3960, CD33,
IDI1, RPS13, YJU2, DHX36, ABHD13, BRF2, GLRX5, HEATR1, MIGA1, AP1AR, METTL2A, WDR74, DIS3, OGFOD2, MON1B, TRPT1, DNAJC16, LMAN2, TMEM186, AFG1L, NFE2L1, DHRS7B, AFTPH, TBP, TOMM20,
KNTC1, MCAT, SRPRA, GATB, ALG10, SBDSP1, SENP7, MOGS, GOLGB1, PCSK7, STAM2, GLB1L, MYBBP1A, THAP1, NDUFS8, DNLZ, CTR9, HSD11B1L, PPM1G, AK2, GOSR2, HNRNPD, FBXW11, CWC22, SRBD1,
ZNF493, NME1-NME2, POLR2C, STAMBP, PICK1, GFOD3P, CCZ1B, SNHG11, EIF4EBP2, LYSMD1, PSMC5, GPALPP1, RPL6, LYAR, IFITM2, SEC13, ARFRP1, CDK11A, ZNF213, MED10, MIR4482, FBXO38, AP5M1, DDX47, UMPS,
ZNF841, DTWD1, DYNLT2, U2SURP, MTFR1L, SCRIB, AUP1, NIPA2, RAE1, MAGEB2, PHF23, SIRT3, LINC00652, ZNF222, SNW1, NXT2, CREB3, CCDC77, CCT7, DNAJB14, VPS36, RAD51AP1, CTDNEP1, UBE3B, NSA2,
CLPTM1, YTHDF3, TRIB3, PLSCR1, HTRA2, MTTP, EXD3, ANKS3, TRIM4, GGPS1, DCAF13, KMT5A, PPHLN1, YME1L1, THAP10, KAT8, TMEM161B, DIS3L2, ELOA, DPM3, RAMAC, POMP, SDHD, NUP54, COX6A1,
COX17, ANKRD42, JAGN1, SNAP47, XRCC4, ZNF562, FUZ, LAMTOR5, AZI2, SP3, SLC20A2, USP11, DDX46, PSMD10, NCAPG, YIPF3, ZNF197, METTL18, MBD1, PNKD, PIGO, TAF1A, BRIX1, TMEM242, ZNF544,
PCM1, RPS2P32, NASP, DDX49, PPIEL, ERCC5, OFD1, PPID, HDHD2, EEF1B2, CCDC57, TATDN1, PCID2, PPP1R37, NOL8, DUS3L, PTK6, GUSBP4, MAP3K7, SMG7-AS1, SEC23IP, TEFM, UBOX5, ELAC1, ZNF263,
COPS7B, EIF2S1, UBE2V1, POC1B, HAT1, GBA2, CWC15, SSRP1, ENDOV, ZNF22, CLTC, THUMPD3, ZSCAN20, NMT1, FLAD1, TACC3, EIF1B-AS1, DIAPH3, ERCC6, ZNF707, CNOT10, ZNF451, TUSC2, SLC25A11, KIAA0586,
ANKRD13C-DT, ZNF324, SHPK, RMND5B, MYBL1, DDX50, ZNF174, TOMM22, INVS, MFAP1, PMS1, GSTO2, BFAR, RPL29, STX10, TRMT11, ADAM17, DNAJC14, DPH2, ACVR2A, HERPUD2, SELENOK, MTX2, TAF13, SPATA17,
RRP36, YIPF4, TFB1M, ZNF518A, HGS, PSMA3-AS1, POLR3C, RANBP1, PSMD6, PRDM15, RAP2C, AP4M1, SFT2D3, ZNF547, TDG, COPS8, CLASRP, ZNF684, RPIA, JMJD6, ERGIC3, ARL6, AP2S1, AGK, ZCRB1,
RNF168, SRP14, ZNF175, WAS, TM9SF1, RALA, XPOT, OTUB1, ZNF160, SPTY2D1, PEMT, CKS2, RABGEF1, NIPBL, TEX22, THAP2, MRM2, ZMPSTE24, PAF1, ZNF180, SHQ1, SH3BP5L, VCPIP1, RNF185, PSMD14,
PIGY, ZNF24, EBP, METTL2B, MMADHC, TCP1, DNAAF19, CHCHD3, BBIP1, DNAJC2, ELOC, COMMD5, ENO1, RPP14, KLC1, METTL9, RPL32P3, UBXN1, HPS5, TASP1, TBL3, CHFR, TRAF1, TAF1, PDCD6,
TRUB2, MTPN, TTC23L, GDAP2, GSTCD, SERP1, TENT2, TPRKB, TMEM184C, PIBF1, HNRNPA1L2, JMJD8, TECPR2, TMEM179B, TTI1, FAM50B, AAMP, PPIE, TAF12, ABHD17B, ZNF653, GFM1, MIR4519, CAPN10, SEC61G,
PGK1, UBE2F, COX10, MZF1, ZNF408, NEDD9, DNAJB9, HIPK1, CHERP, MYL12A, EIF3F, PIGQ, RPL36A-HNRNPH2, OTUD7B, ZNF446, COPS3, ATXN2, NR1H3, PGAP3, SWSAP1, TAF2, WDR70, MEA1, PSMB4, AKT1S1,
PLEKHJ1, ATG2B, TUG1, SREK1IP1, ECHDC1, RGP1, CRIPT, CPTP, BIRC6, LSM1, BCAS2, ECE2, MRPS34, TERF2IP, ZNF202, XPC, PGAM5, CENPQ, ZNHIT2, MCM4, SMCR8, NDUFB9, EIF4E2, RPL36A, ATP5F1A,
WRAP53, ZNF23, WRAP73, VCF2, PCTP, CCDC88B, CLPTM1L, ST7L, HSPE1, RPL38, ZNF276, SLC44A1, MCL1, ZNHIT1, G6PD, EXOC5, NGRN, FAM32A, PANK2, NPLOC4, KLHDC2, ABHD17A, ZNF548, RNASEH1, NSMCE1,
TIGD1, ZSCAN12, DDX18, CDK9, EFCAB14, RBMX, TTF1, SURF2, MUTYH, RPL11, MCRS1, DNAJC25, ZNF230, HIRA, ERP44, TBC1D19, SMARCAD1, NDC1, MTERF4, SMG7, MRPL39, ZNF143, HEMK1, ALG10B, ZKSCAN3,
SF3B1, SNORD43, MRPL1, TATDN3, ZSWIM3, CATSPERD, EMC3, TFB2M, ZNF512, UNC45A, MRPL27, COA5, ZNF506, DNAAF4-CCPG1, CDC37, NRDC, SEPHS2, RAI1, CDC40, HCFC1, ZNF561, ZNF677, MAN2C1, PRKCSH, ZNF655,
NGDN, NUDCD3, TSGA10, NAA20, ARL6IP4, PNN, ARPC2, MRPL30, HJURP, PSMB1, FBXL19-AS1, CCNL2, UBE2N, RPL18A, BNIP2, SYNJ1, MRPL23, KHDC4, PPP4C, MDH1, MRPL3, RNF13, RGS5, COX6B1, ZNF585A,
RMND1, CBX8, SYF2, WDR27, DDX55, ASAH2B, ZNF815P, CPSF6, PURB, MFN1, TRMT2A, GOLT1B, PSTPIP1, HPD, DELE1, UBE2G2, UBAC2-AS1, CSNK1A1, NUB1, WDR73, SUPT20H, U2AF1L4, JRKL, TOR1AIP2, FBXW8,
MTR, PLRG1, COX7A2, SPHK2, EXD2, CALU, TRAF7, SNX29, RNF25, GOLGA1, APEH, COMMD2, TOB2P1, CCDC38, PHKA2, XRCC5, RPS16, SERINC4, GNL2, CSTF2T, TINF2, ZNF829, PNKP, MGAT2, PRCC,
LRRC46, SPATA2, DPH3, TIPE1, NME7, LTN1, PIK3CA, DHX30, NDUFS3, NUF2, TRMT112, CARD8-AS1, ZPBP, DCAF10, RUVBL2, METTL14, FASTKD4, ETF1, PSMC3, MITD1, NSL1, PRPF3, LAMTOR1, DDX11, CCAR2,
PIGG, DERL1, TXN2, ZDHHC4, FANCG, TM2D3, UBE2M, ZNF768, EIF2A, RAB5A, ZNF264, CKS1B, CUL3, COPE, NUFIP1, ODAD3, ZSCAN9, RNF115, EIPR1, SLC75A1, TAF1C, ANAPC11, VPS25, APTX, NVL,
ASXL1, CAPRIN2, RECQL5, TUFM, SLC35B4, RUVBL1, FIZ1, THAP5, GLI4, ZER1, SYVN1, SCAND2P, SNRPD1, RBM22, B4GALT7, ARIH2, NIP7, LYPLA2, DDX39B, TMEM68, MRPL40, UBE2F-SCLY, PSENEN, CFL1, DISP1,
POLRMT, NMNAT1, MKRN1, PLAA, GTF3C1, YBEY, ZNF622, METTL17, RNASEH1-DT, MED8, ZBTB45, STK4, NOSIP, MRPL20, ZNF233, SMU1, MAPK7, ECSIT, PEX26, FEM1A, NME1, NIT1, TERF2, SNRNP200, CEP41,
FKBP2, DNAJC24, CCDC24, KRIT1, ABRAXAS2, FBXO22, RSL1D1, TYW1B, ACOT8, UTP4, NECAP2, TMEM128, TAB3, VWA8, PDCD10, CASC3, KDM5A, ANKRD16, DFFA, FANCD2, GPATCH4, ARID3B, MIR484, ZNF837, CCDC28A,
GPN2, BCAT2, KIAA1586, IER2, PEX1, NT5C, APOM, OTUD5, SPSB3, G2E3, ZBTB16, SAP30L-AS1, RAD23A, RMDN1, MRPL53, CCDC157, RPL30, ZBED8L, ZBTB3, ADSL, NOP53, VPS37B, ZNF492, SLC35E1, WASHC3,
MTERF1, CYB561A3, ZFP41, UBAC1, COPS9, PYROXD1, SMARCD2, TUT1, TGS1, PDCD7, TMEM69, DCTN4, PYGO2, ZNF772, ZNF564, POLI, CAPZA1, INCENP, MYO19, AURKAIP1, NUDCD1, TRAPPC1, GTPBP4, MDH2, DNAAF5,
MRPS31, SP140L, POLR1B, CINP, RARS2, NUP107, ZNF850, PLK4, SLAIN2, PSMD12, PUM3, AREL1, METTL6, TSNARE1, COPS2, ZNF227, ZBTB43, CCDC71, NEU3, TMEM167A, DTD1, YBX1, ZNF670, CCDC102B, KARS1,
DNTTIP2, TSLIG1, PRPF31, LIPT1, TRIP11, TSNAX-DISC1, ZNF669, GUSBP1, ERCC6L2-AS1, TMEM79, SEC23A, ZNF337, PRPF18, RGL2, DNAJA1, RPL26L1, ARMC5, LYRM7, PIGS, HIF1AN, NOXA1, M6PR, YRDC, TAF11, SLC4A1AP,
SAP30BP, KCTD2, HAUS4, RNF121, DCDC1, MANF, MIR320A, ZSWIM8, RPL27, MPZL3, TRMU, SDAD1, MTMR14, BMS1, HACL1, BLOC1S6, ZNF546, PRIM2, TMF1, BRAP, ZNF599, ZNF45, EAF1, BAG4, CARS1,
BICD2, ARID4A, YES1, TIGD4, UBE4A, BCAP31, TRMT44, TIMM9, ZNF141, RBM28, ERI2, UTP6, RPS3A, ITFG2, WDR93, PANK3, MRPL21, CCDC82, HMG20A, DEDD, RNF44, SNRPD3, VPS13B, CHUK, TFG,
NUS1, MKRN3, SERINC1, BPGM, PFN1, ELAC2, CGGBP1, SNRPB2, MRPS33, MIEF1, ZNF397, PSMD7, NCDN, STOML2, DPP8, ZCCHC9, PIH1D2, PPAN-P2RY11, CIP2A, UBLCP1, LEPROTL1, TESPA1, MAK16, MRPL28, SNRNP27,
DUS1L, CCT5, WASH2P, BTD, POLL, MIR3652, MKRN2, RSBN1, ARPC3, BYSL, ANTKMT, PIK3R4, DNAJC25-GNG10, SLC38A10, TRIM35, RPE, PLOD3, TMX2-CTNND1, SNU13, AAAS, ATP5PD, ELAVL1, SETD1A, RFWD3, ALKBH3,
TAF10, ZNF594, UBA52, RNF4, VPS26C, ZNF687, TTC4, FTSJ3, ZNF778, THG1L, ZNF384, NKIRAS1, IARS2, KDM4D, FAM149B1, RNF6, TBC1D17, TPI1P2, HARS1, LARP4, PSMC2, ZNF431, FUBP3, ZNF551, ZNF606,
RPL35, EXOSC6, SLC25A44, USF1, POP5, SLU7, PDAP1, GTF3C3, RNU6ATAC, TMEM115, TOMM70, EHMT1, ZKSCAN7, C1D, PSMB7, PRP4K, TMX2, SLC60A2, SETX, SSBP1, PDCD6IP, GPR107, ZNF7, ELP2, NDUFA2,
CNPY3, TOR1B, GAR1, NFKBIB, RPL35A, NOP10, FUT4, ZNF461, RPL8, ZSCAN21, CPSF7, ARL2BP, EIF4A2, B3GALT4, GTF2H1, ZNF252P, ITPA, PROSER1, RAC1, ZFP64, TMCO1, FBXW2, ACTL8, LONP1, ZNF513,
ASB6, MRPL58, ATP5F1B, NDUFB6, PAPOLA, THAP7-AS1, NTMT1, CCNDBP1, KMT2B, MASTL, CCDC15, SND1, PANX1, MRPL13, SLTM, CPT2, NOL6, FRYL, ECD, PPIL3, SNHG6, RNF20, DDX42, SF3B2, ITGB1BP1,
ERBB2, RWDD2B, MIMS1, EMG1, RPL37A, NFATC2IP, STOML1, CHAMP1, SMC6, ZNF543, DHODH, RPL21, DDX1, UBL7, BZW1, SWT1, ERCC1, AGO3, TMEM127, PSME3IP1, ZNF598, ASB3, DNAJB11, SPSB2, ERLIN2,
PFDN2, G6PC3, EXOSC3, RILPL2, TASOR2, TUBGCP3, CRTC2, KIF23, UQCR11, MIR4453, GPATCH8, GTF3C5, IFT70B, BDNF-AS, PTRH2, SLC25A17, RPL24, GPR108, MRPS10, ATP7A, EXOSC4, CHMP2A, HAUS6, NOC2L, SGO2,
MIR3655, AGPAT2, RPS21, ZNF557, TRAPPC10, POLR2M, SEC14L1, MUL1, EIF3I, THSD1P1, GCN1, TMEM43, CCP110, SNORD60, MIR1539, GLYCTK, NEMP1, ZNF629, POLR1C, EIF2AK4, NDUFB3, HAUS1, MTMR9, SUMO1, RBM3,
NUP35, SF3A1, ATP5F1E, AZIN1, ANKIB1, C1QBP, KAT5, REXO4, UBXN2B, CDC45, CDC26, VPS45, ZNRD2, ZNF586, SETD4, COMMD3-BMI1, CDK11B, WDR18, ACAD11, SEC22B, RIOK3, PMPCB, ZSCAN22, THAP6, FBXL8,
ERCC3, ZCCHC7, RPL13A, SENP5, LSM10, PSMD9, ZNF485, TMEM60, MTBP, SLC33A2, ZNF724, FBXO8, ZNF668, CCNL1, MMUT, SELENOO, NUDT13, ACOX3, RPL13AP5, AP3S1, CSNK1G1, TMEM129, PPP6C, PNPLA4, UBR7,
VTA1, LINC00339, ACSF3, SIRT2, ZSCAN16, RPS19BP1, CPSF3, EIF1B, NOL10, ZNF398, STIL, ZFPL1, UFM1, URM1, BOD1L1, VMP1, ZKSCAN8, INTS4, JMJD4, METTL13, RIOK1, KIAA0825, SPPL2A, ERI1, ABCD1,
GDAP1, CALR3, DPP3, CCDC9, RPL32, MAGOH, STYXL1, INTS5, ZNF3, PTPN1, UBL5, IFT20, ZC3H13, TIMM10B, TMEM222, TTPAL, ETV3, TTC31, ATG16L1, CHTF8, EAPP, CCDC97, ERLEC1, LINC00526, USP38,
TOP3A, GNPTG, ZNF570, IPO4, XPNPEP3, ATP6V1D, KRT10-AS1, RPS6, SAMM50, ATP5PF, ZPR1, WDR31, SBDS, CHCHD5, POLR3A, ZNF420, TPD52L2, UCK1, HSPBP1, TRIP4, RPS19, TOP3B, SMG8, MOB4, SPICE1,
SF3A2, RPL37, RPS25, STUB1, NUP155, PRDX5, ZNF846, SURF1, TM9SF2, NUMA1, SUPT6H, MIB2, POLR2G, TRMT13, UQCRH, BORCS8-MEF2B, HYCC2, ZNF12, SCO1, PIH1D1, KATNIP, ZBTB5, RAD1, NEDD8-MDP1, FBXW9,
FDXACB1, MIR611, MIR4781, ELOF1, FANCM, DGUOK, PIGC, CSGALNACT2, DCAF7, MTRF1, CUL4A, VPS53, SP2, MIR4754, TRADD, TMA7, CHPF2, HSPA5, ZNF324B, RPS26, GSK3A, NOLC1, GCFC2, TFIP11, PMPCA,
CCDC137, PCNP, USF3, CDK5, G3BP1, EIF2B1, JPX, ORMDL1, CIRSR, PGBD4, RPF2, MCM7, ZNF470, ORC1, WDR36, TCEANC2, AGGF1, PRKDC, NIFK, LAS1L, FARSA, EEFSEC, ZNF121, SF3A3, POP4,
POLDIP3, MIS12, ZNF787, ARHGAP30, PSMC4, YAE1, DLGAP5, TSG101, PIGL, TTI2, TM2D1, DHRS12, SART1, SLC16A3, SECISBP2, UBIAD1, THAP7, CHEK2, HCCS, GGA1, AP1M1, DCTN5, VPS16, CCNT1, PFKM,
ZNF91, LRRC28, GPN1, MRPS18C, NACA, LETM1, MIR2861, CHMP4B, CCDC90B, FAF2, TRMT6, SAP30L, BLZF1, MTG2, ACTR6, IGHMBP2, TECPR1, TOX4, PCBP2, NXT1, SNX16, SSR2, NPL, MAP3K13, SNHG10,
ZC3H10, SLC50A1, TRAPPC4, FOXJ3, DPY19L4, PSCA, HSPA4, ATE1, STRN, KCTD10, MED14, SNRPB, NOP58, ZDHHC6, MLLT1, ACO2, SUGT1, PARP4, ZNF569, BANP, LIN7C, GIN1, ACTR2, TRIM41, PRPF6,
INTS12, METTL23, SLC15A4, WDR83OS, TCEANC, NAA50, SART3, AMDHD1, NUP58, NSUN6, MNAT1, ENY2, ZNF419, TUBGCP2, LRIF1, RPL15, NOM1, ZNF501, BLOC1S5, RPLP2, TMBIM4, DHX57, TMED7, WDR11, KLHDC3,
FASTKD5, FOXRED1, FAM234A, SCFD1, RSL24D1, CHCHD4, VPS33B, GMPR2, ZNF229, ARFIP2, ZNF578, ENOX2, IFT70A, RCHY1, TTC14, MEN1, NDUFS7, MDN1, TPGS1, SIRT6, UTP23, FBXL9P, ATP5MK, JOSD2, FBXL17,
SP1, CCDC14, ALG5, CCDC25, MPPE1, DZIP3, DHX8, CTNS, TSSK6, RBM48, SRP19, INO80B, PCBP1-AS1, PPAN, ZNF226, ACAD10, LENG1, EBAG9, THOC5, ZNF343, ZFP28, BMS1P4, EIF6, PTGES2, WDR4,
IMPA1, STX4, DDX24, NOC3L, TOR1A, RPAP1, SF3B4, MIR3175, NUTF2, RAB18, LARS1, ARID4B, ZNF225, SLC4A2, RPS15, MRPL47, CNST, OST4, INPP5K, ARF4, ZNF268, METTL3, PAK1IP1, RHOT2, SLF1,
CDK5RAP1, MGAT1, ANKRD13C, DRG2, BIN3, CUL7, ZNF691, POFUT2, ZNF34, UBP1, ING4, OVCA2, CRK, FIBP, TOPBP1, HIBCH, ZNF75A, SNF8, CIDECP1, SARNP, FYRD1, ZNF616, KLHDC4, MED29, SZT2,
STK38L, KIF20A, CDC50A, HMBS, PLPP6, ZNF549, HAX1, MLF2, CRADD, DMAP1, SUPT16H, CAPN15, CEP170, AKAP10, NUBP1, ZNF708, MIR4802, ALYREF, DCP1A, DPH7, TRIM44, GEMIN6, DPCD, SAMD15, ZBTB6,
CUTC, NUCB1, LRTOMT, KLHL18, RPSA, KBTBD4, ATR, UBE2J2, CDC37L1, SPAG8, ZNF530, RBBP5, SDCCAG8, TRAPPC6B, STK11IP, THAP11, FBXL6, DET1, ZIK1, CTU1, ZNF302, WDR53, DDOST, PYCR2, TOGARAM1,
COPG2, RBSN, SAR1A, MORN1, PRPF4, SNX14, NUP153, EIF1AD, CWC25, MOAP1, ANKRD19P, WBP11, CARD8, MCM10, SDHC, PHTF2, MRPL16, AP3S2, FAM120B, MED23, TRIP12, DNAJB12, TACO1, EIF2B2, FKBPL,
THADA, HARBI1, SLC39A6, TMEM192, MED15, SMIM26, POLR3B, TFCP2, RBM8A, MAGEF1
